Gene set: H322 Secretory S1 30609389
Species: Homo sapiens
Database: Enrichr library SubCell BarCode
Set type: proteins located in a subcellular compartment
Resource: http://www.subcellbarcode.org/

Genes (562):
A4GALT ABCA2 ABCC10 ABCC2 ABCG2 ABHD13 ABHD17A ABHD17C ABHD5 ACE2 ACP2 ADAMTSL3 AGTRAP ANGEL1 ANKH AP1AR ARFGAP1 ARFRP1 ARHGEF40 ARL4D ARL8A ARL8B ARRDC3 ARRDC4 ASPM
ATG9A ATL1 ATL2 ATL3 ATP11B ATP13A2 ATP2C1 ATP2C2 ATP6V0A1 ATP6V0A2 ATP6V0D1 ATP7B ATP8A1 ATP9A ATP9B B3GALT6 B3GNT2 B3GNT3 B3GNT7 B4GALNT1 B4GALT1 B4GALT4 B4GALT5 B4GALT7 BACE2
BET1 BET1L BICDL1 BICDL2 BLZF1 BMP3 BORCS5 BORCS6 BPNT2 BSPRY BTBD9 C1GALT1 C1GALT1C1 C1orf210 C2CD3 C2orf42 C5orf15 C6orf47 CACFD1 CANT1 CASD1 CAV2 CCDC126 CCDC14 CCDC61
CCDC77 CCN1 CD63 CDC42SE1 CDC50A CDC6 CHPF CHPF2 CHST10 CHST14 CHST3 CHSY1 CLCN3 CLCN4 CLCN5 CLCN6 CLCN7 CNIH1 CPD CRISPLD1 CSGALNACT2 CYB561 CYB561A3 DAGLB DENND11
DEPDC1 DHX30 DIPK1A DIPK1B DIPK2A DNAH5 DNAJC13 DSEL DZIP3 EBAG9 ECE1 ECT2 EFCAB14 ENDOD1 ENTPD4 ENTPD6 ERGIC1 ERGIC2 ERGIC3 ESYT1 ESYT2 EXTL3 FAM174B FAM177A1 FAM219A
FAM219B FAM234B FAM3C FAM3D FAM47E-STBD1 FASTK FBXO27 FBXO8 FBXW4 FGFBP1 FKRP FKTN FRRS1 FTH1 FUT1 FUT3 FUT8 GALNT1 GALNT10 GALNT11 GALNT12 GALNT13 GALNT14 GALNT18 GALNT2
GALNT3 GALNT6 GALNT7 GBA1 GCNT1 GCNT2 GDAP2 GDPD5 GGT6 GINM1 GLCE GLG1 GLT8D1 GNPTAB GOLGA2 GOLGA5 GOLGB1 GOLIM4 GOLM1 GOLM2 GOLT1B GORASP1 GORASP2 GOSR1 GPNMB
GPR107 GPR108 GPR180 GPRC5A GRSF1 GSDMA GTPBP2 HERC2 HFE HGSNAT HPSE HS2ST1 IGF2R IL13RA1 IL17RC INPP5K ITFG1 ITM2B ITM2C JTB KCNK1 KDELR1 KIAA0319L KIAA0753 KIAA1328
KIAA2013 KXD1 LAMP1 LAMP2 LAMTOR1 LAMTOR2 LAMTOR3 LAMTOR4 LAMTOR5 LAPTM4B LARGE1 LARGE2 LDAF1 LDAH LDLR LEPROTL1 LGR4 LIFR LMAN1 LMAN2 LMAN2L LMBRD1 LMBRD2 LNPEP LRP1
LRP10 LRP3 LRP8 LSM14A LYSMD3 LYSMD4 M6PR MAGEH1 MAL2 MAN1A1 MAN1A2 MAN1B1 MAN2A1 MANEA MANEAL MANSC1 MCOLN1 MCOLN3 MCTP1 MDK MEGF9 MEIOC MFSD1 MFSD11 MFSD6
MFSD8 MGAT1 MGAT2 MGAT3 MGAT4A MGAT4B MGAT5 MIB1 MREG MTCL2 MYCBP2 NAALADL2 NAGPA NBR1 NDFIP1 NDFIP2 NDST1 NEURL4 NIPA2 NPC1 NSF NTN1 OSBPL11 OSTM1 P2RX4
PACC1 PAQR3 PCM1 PGAP2 PGAP4 PI4K2A PI4K2B PIGG PIK3IP1 PIP4P1 PIP4P2 PLD1 PLIN2 PLPP5 PMEPA1 POMGNT1 PON1 PON3 PPM1L PPP1R3F PRG4 PRSS23 PSEN2 PTHLH PTPRJ
PXYLP1 QSOX2 RAB11A RAB14 RAB17 RAB1A RAB1B RAB25 RAB2A RAB2B RAB30 RAB43 RAB4A RAB6A RAB6B RAB7A RAB9A RABAC1 REEP1 REEP3 REEP4 REEP5 REEP6 RER1 RETREG1
RETREG2 RETREG3 RHBDD3 RIBC2 RNF128 RNF13 RNF144B RNF149 RNF167 RNF24 RNFT1 RNFT2 RPL23 RPS27 RPS27L RTN1 RTN3 RTN4 RUFY1 RUFY2 RUNDC1 RUSC2 RXYLT1 SCAMP1 SCAMP2
SCAMP3 SCARB2 SCFD1 SEC22A SEMA3A SEMA3C SERINC1 SERINC3 SEZ6L2 SFT2D3 SGMS1 SGMS2 SH3RF2 SIDT1 SIDT2 SIGIRR SLC10A3 SLC10A7 SLC11A2 SLC12A4 SLC12A9 SLC15A4 SLC16A2 SLC17A5 SLC18B1
SLC1A1 SLC20A2 SLC22A15 SLC29A3 SLC2A13 SLC2A4 SLC2A6 SLC2A8 SLC30A3 SLC30A5 SLC30A6 SLC30A7 SLC31A1 SLC33A2 SLC35A1 SLC35A2 SLC35A5 SLC35B2 SLC35B3 SLC35C1 SLC35E1 SLC35F5 SLC35F6 SLC36A1 SLC37A1
SLC37A2 SLC38A10 SLC38A12 SLC38A9 SLC39A1 SLC39A2 SLC39A8 SLC41A1 SLC41A2 SLC45A3 SLC48A1 SLC49A4 SLC52A2 SLC60A2 SLC61A1 SLC71A1 SLC71A2 SLC8B1 SLC9A6 SLC9A7 SLC9A8 SLIT2 SMIM22 SMO SNX11
SNX13 SNX14 SNX25 SNX4 SORCS2 SORL1 SORT1 SPHK2 SPICE1 SPINT2 SPNS1 SPPL2A SPPL3 SPRING1 SPRY1 SPRY4 SPRYD3 SPRYD7 ST3GAL1 ST3GAL4 ST3GAL6 ST6GALNAC1 ST6GALNAC2 STARD3 STARD3NL
STK11IP STOM STOML1 STX10 STX12 STX16 STX19 STX5 STX6 STX7 STX8 SYNGR1 SYNGR2 SYPL1 SYS1 SYT17 TBC1D31 TCIRG1 TEX2 TFRC TGFBR2 TGOLN2 TLR3 TM4SF1 TM7SF3
TM9SF2 TM9SF3 TM9SF4 TMED2 TMED4 TMED9 TMEM106B TMEM106C TMEM115 TMEM123 TMEM127 TMEM134 TMEM165 TMEM167A TMEM167B TMEM168 TMEM175 TMEM179B TMEM181 TMEM184A TMEM184C TMEM185B TMEM192 TMEM219 TMEM248
TMEM268 TMEM44 TMEM45B TMEM63A TMEM63B TMEM87A TMEM87B TMEM9 TMEM9B TMF1 TNFRSF21 TPCN1 TPCN2 TPRA1 TPRG1L TPST1 TRIM14 TSPAN1 TSPAN3 TSPAN4 TSPAN6 TTC3 TTC31 TTYH3 UBIAD1
UGCG USP12 UXS1 VAMP3 VAMP4 VAMP7 VAMP8 VLDLR VSIG10 VSIR VTI1A VTI1B WDFY1 WHR1 WWP1 WWP2 XYLT2 YIF1A YIF1B YIPF1 YIPF2 YIPF3 YIPF4 YIPF5 YIPF6
ZC3HAV1 ZDHHC13 ZDHHC2 ZDHHC21 ZDHHC3 ZDHHC4 ZDHHC7 ZDHHC9 ZFPL1 ZNF197 ZNF501 ZNF675
